GO term: mannose metabolic process
Species: Saccharomyces cerevisiae S288C
Database: Gene Ontology annotations
Description: The chemical reactions and pathways involving mannose, the aldohexose manno-hexose, the C-2 epimer of glucose. The D-(+)-form is widely distributed in mannans and hemicelluloses and is of major importance in the core oligosaccharide of N-linked oligosaccharides of glycoproteins.
Identifier: GO:0006013
Synonyms: mannose metabolism
Parent terms: is a hexose metabolic process
Child terms with annotated genes: mannose catabolic process (5)
Aspect: biological process
Evidence codes: IBA biological aspect of ancestor; IDA direct assay; IEA electronic annotation; RCA reviewed computational analysis

Genes annotated directly (9):
- PSA1 (mannose-1-phosphate guanylyltransferase): involved in, RCA
- PMI40 (mannose-6-phosphate isomerase PMI40): involved in, RCA
- HXK2 (hexokinase 2): involved in, IDA PMID:332086; IBA; IEA
- NGK1 (hexokinase): involved in, IBA
- SEC53 (phosphomannomutase SEC53): involved in, IBA; RCA
- HXK1 (hexokinase 1): involved in, IDA PMID:332086; IBA; IEA
- AMS1 (alpha-mannosidase): involved in, IEA
- DPM1 (dolichyl-phosphate beta-D-mannosyltransferase): involved in, RCA
- GLK1 (glucokinase): involved in, IDA PMID:237183
